Relations of Homo sapiens COMMD1 in curated interaction databases, through Pathway Commons

COMMD1 interacts with AKT1 (IntAct/BioGRID) [PMID 18230642, 18624398, 20237237]; AMY1A (BioGRID) [PMID 33961781]; AMY1B (BioGRID) [PMID 33961781]; AMY1C (BioGRID) [PMID 33961781]; ARGLU1 (BioGRID) [PMID 35271311]; ATAD3C (IntAct/BioGRID) [PMID 28514442, 33961781]; ATP7A (BioGRID) [PMID 22130675]; ATP7B (IntAct/BioGRID) [PMID 12968035, 17919502, 22130675]; BAHCC1 (IntAct/BioGRID) [PMID 21988832]; BARD1 (BioGRID) [PMID 22990118]; BCR (IntAct/BioGRID) [PMID 28514442, 33961781]; BIRC3 (BioGRID) [PMID 14685266]; BMI1 (BioGRID) [PMID 35271311]; BRCA1 (BioGRID) [PMID 22990118]; C6orf58 (BioGRID) [PMID 33961781]; CCAR1 (BioGRID) [PMID 35271311]; CCDC22 (IntAct/BioGRID) [PMID 23563313, 25355947, 26496610, 28514442, 29778605, 33961781 and 3 more]; CCDC93 (IntAct/BioGRID) [PMID 25355947, 26496610, 28514442, 29778605, 33961781, 35271311 and 1 more]; CDKN2A (BioGRID) [PMID 18305112]; CFTR (BioGRID) [PMID 21483833]; CLU (BioGRID) [PMID 20068069, 22130675]; CNGA4 (BioGRID) [PMID 33961781]; CNKSR3 (BioGRID) [PMID 33961781]; COMMD10 (IntAct/BioGRID/HPRD) [PMID 15799966, 26344197, 28514442, 33961781, 35271311, 37172566]; COMMD2 (IntAct/BioGRID/HPRD) [PMID 15799966, 26344197, 28514442, 33961781, 35271311, 37172566].
COMMD1 interacts with COMMD3 (IntAct/BioGRID/HPRD) [PMID 15799966, 23563313, 26186194, 28514442, 30833792, 33961781 and 1 more]; COMMD4 (IntAct/BioGRID/HPRD) [PMID 15799966, 23563313, 26186194, 26344197, 28514442, 33961781 and 2 more]; COMMD5 (IntAct/BioGRID/HPRD) [PMID 15799966, 26344197, 28514442, 33961781, 35271311, 37172566]; COMMD6 (IntAct/BioGRID/HPRD) [PMID 15799966, 16573520, 23563313, 25416956, 28514442, 32296183 and 3 more]; COMMD7 (IntAct/BioGRID/HPRD) [PMID 15799966, 26060140, 26344197, 28514442, 33961781, 35271311 and 1 more]; COMMD8 (IntAct/BioGRID/HPRD) [PMID 15799966, 23563313, 28514442, 33961781, 35271311, 35831314 and 1 more]; COMMD9 (IntAct/BioGRID) [PMID 28514442, 33961781, 35271311, 37172566]; CRNN (BioGRID) [PMID 33961781]; CST1 (BioGRID) [PMID 33961781]; CST2 (BioGRID) [PMID 33961781]; CST4 (BioGRID) [PMID 33961781]; CTBP1 (IntAct) [PMID 31041561]; CUL1 (BIND/IntAct/BioGRID/HPRD) [PMID 14685242, 21778237, 27677741]; CUL2 (IntAct/BioGRID/HPRD) [PMID 17183367, 19339690, 21778237, 23563313, 35831314]; CUL3 (BioGRID) [PMID 21778237]; CUL4A (BioGRID) [PMID 21778237, 36688959]; CUL4B (BioGRID) [PMID 21778237]; CUL5 (BioGRID) [PMID 21778237]; CUL7 (BioGRID) [PMID 21778237]; CWF19L2 (BioGRID) [PMID 35271311]; DENND10 (IntAct/BioGRID) [PMID 28514442, 33961781, 35271311, 37172566]; DHX15 (BioGRID) [PMID 35271311]; E2F6 (IntAct/BioGRID) [PMID 27705803, 28514442, 33961781]; ELOB (BioGRID) [PMID 35831314]; ELOC (IntAct/BioGRID) [PMID 17183367, 23563313].
COMMD1 interacts with EP300 (BioGRID) [PMID 25074812]; FAM107A (BioGRID) [PMID 28604741]; FAM167A (IntAct/BioGRID) [PMID 28514442, 33961781]; G6PD (IntAct/BioGRID) [PMID 28514442]; GLMN (BioGRID) [PMID 35831314]; GRSF1 (BioGRID) [PMID 32645484]; HIF1A (BioGRID) [PMID 19802386, 20458141]; HMGB2 (IntAct/BioGRID) [PMID 31694235, 32867128]; HSPA4 (BioGRID) [PMID 19802386]; HTT (IntAct/BioGRID) [PMID 25959826]; INSYN1 (BioGRID) [PMID 33961781]; KAT2A (BioGRID) [PMID 19339690]; KIF2B (IntAct/BioGRID) [PMID 28514442, 33961781]; LIG4 (BioGRID) [PMID 22990118]; LMNA (BioGRID) [PMID 31257505]; LYZ (BioGRID) [PMID 33961781]; NAIP (BioGRID) [PMID 14685266]; NFKB1 (IntAct/BioGRID/HPRD) [PMID 14685242, 15799966]; NFKB2 (IntAct/BioGRID) [PMID 15799966]; NFKBIA (BIND/IntAct/BioGRID/HPRD) [PMID 14685242, 16573520, 20068069, 25520503, 35831314]; NFKBIB (HPRD) [PMID 14685242]; NFYC (IntAct/BioGRID) [PMID 28514442, 33961781]; NMRAL1 (BioGRID) [PMID 19433587]; NUP62 (BioGRID) [PMID 33961781, 35271311]; ODAD1 (BioGRID) [PMID 33961781].
COMMD1 interacts with OR13G1 (BioGRID) [PMID 33961781]; PIGR (BioGRID) [PMID 33961781]; PPIA (BioGRID) [PMID 33961781]; PPIB (BioGRID) [PMID 33961781]; PRKN (BioGRID) [PMID 24691167]; RAD21 (IntAct/BioGRID) [PMID 28514442]; RBM17 (BioGRID) [PMID 35271311]; RBX1 (BioGRID) [PMID 35831314]; REL (IntAct/BioGRID) [PMID 15799966]; RELA (IntAct/BioGRID/HPRD) [PMID 14685242, 15799966, 16573520, 17183367, 19270718, 19339690 and 3 more]; RELB (IntAct/BioGRID) [PMID 15799966]; RIPPLY3 (IntAct) [PMID 35914814]; RSRC1 (BioGRID) [PMID 35271311]; S100A9 (IntAct) [PMID 28152021]; SCLT1 (IntAct/BioGRID) [PMID 26638075]; SCNN1B (IntAct/BioGRID) [PMID 14645214, 20237237]; SCNN1D (IntAct/BioGRID) [PMID 14645214, 21741370]; SCNN1G (IntAct/BioGRID) [PMID 14645214]; SGK1 (BioGRID) [PMID 20237237]; SLC12A2 (BioGRID) [PMID 23515529]; SNAP29 (BioGRID) [PMID 35271311]; SOCS1 (IntAct/BioGRID/HPRD) [PMID 17183367, 29991678]; SOD1 (BioGRID) [PMID 20595380, 24691167]; SPP1 (BioGRID) [PMID 22779921]; SRSF6 (BioGRID) [PMID 35271311].
COMMD1 interacts with SSRP1 (BioGRID) [PMID 35271311]; STK11IP (IntAct/BioGRID) [PMID 28514442, 33961781]; STMN2 (BioGRID) [PMID 33961781]; SUB1 (BioGRID) [PMID 35271311]; SUPT16H (BioGRID) [PMID 35271311]; TBC1D4 (IntAct/BioGRID) [PMID 28514442]; TCEAL8 (IntAct/BioGRID) [PMID 32296183]; TFDP1 (IntAct/BioGRID) [PMID 27705803, 28514442, 33961781]; TFDP2 (BioGRID) [PMID 33961781]; TRIM16L (IntAct/BioGRID) [PMID 28514442, 33961781]; TRIM25 (BioGRID) [PMID 29117863]; TRIM72 (BioGRID) [PMID 33961781]; TTF2 (IntAct/BioGRID) [PMID 28514442, 33961781]; U2SURP (BioGRID) [PMID 35271311]; UBC (IntAct) [PMID 17183367]; UPRT (IntAct/BioGRID) [PMID 32296183]; VCP (BioGRID) [PMID 23383273]; VHL (BioGRID) [PMID 35205757]; VPS26C (IntAct/BioGRID) [PMID 28514442, 33961781, 35271311, 37172566]; VPS29 (IntAct/BioGRID) [PMID 28514442, 33961781, 35271311, 37172566]; VPS33B (IntAct/BioGRID) [PMID 28514442, 33961781]; VPS35 (IntAct) [PMID 25355947]; VPS35L (IntAct/BioGRID) [PMID 25355947, 28514442, 33961781, 35271311, 35831314, 37172566]; WASHC2A (IntAct) [PMID 25355947]; WASHC2C (BioGRID) [PMID 35831314].
COMMD1 interacts with XIAP (BioGRID/HPRD) [PMID 14685242, 14685266, 18795889]; ZG16B (BioGRID) [PMID 33961781].
COMMD1 is in a complex with CCDC22 (IntAct/CORUM) [PMID 14681455, 15799966, 23563313, 25355947, 28544880, 34943955]; CCDC93 (IntAct/CORUM) [PMID 5355947, 14681455, 15799966, 25355947, 28544880, 34943955]; COMMD10 (IntAct/CORUM) [PMID 14681455, 15799966, 25355947, 28544880, 34943955]; COMMD2 (IntAct/CORUM) [PMID 14681455, 15799966, 25355947, 28544880, 34943955]; COMMD3 (IntAct/CORUM) [PMID 14681455, 15799966, 25355947, 28544880, 34943955]; COMMD4 (IntAct/CORUM) [PMID 14681455, 15799966, 25355947, 28544880, 34943955]; COMMD5 (IntAct/CORUM) [PMID 14681455, 15799966, 25355947, 28544880, 34943955]; COMMD6 (IntAct/CORUM) [PMID 14681455, 15799966, 25355947, 28544880, 34943955]; COMMD7 (IntAct/CORUM) [PMID 14681455, 15799966, 25355947, 28544880, 34943955]; COMMD8 (IntAct/CORUM) [PMID 14681455, 15799966, 25355947, 28544880, 34943955]; COMMD9 (IntAct/CORUM) [PMID 14681455, 15799966, 25355947, 28544880, 34943955]; CUL2 (CORUM) [PMID 23563313]; DENND10 (IntAct) [PMID 14681455, 15799966, 28544880, 34943955]; NFKBIA (CORUM) [PMID 14685242]; RELA (CORUM) [PMID 14685242]; VPS26C (IntAct) [PMID 14681455, 15799966, 28544880, 34943955]; VPS29 (IntAct) [PMID 14681455, 15799966, 28544880, 34943955]; VPS35L (IntAct/CORUM) [PMID 5355947, 14681455, 15799966, 25355947, 28544880, 34943955]; WASHC1 (CORUM) [PMID 25355947]; WASHC2C (CORUM) [PMID 25355947].